Gene set: PMC11033433__F2
Species: Homo sapiens
Database: Harmonizome dataset PFOCR Pathway Figure Associations 2024
Description: Research progress on radiation resistance of cervical cancer (Pathway Figure Optical Character Recognition, )
Study: PMC11033433
Link: https://pfocr.wikipathways.org/figures/PMC11033433__F2.html
Set type: pathway
Association: protein-pathway associations extracted from figures in published literature
Measurement: association by literature curation

Genes (11):
BCL2 EP300 HMGB3 HNF1A MTDH NEK2 RAD51D SIRT4 TRIP4 WNT1 YTHDF3
